regulation of insulin secretion (GO:0050796)
Drosophila melanogaster, FlyEnrichr library GO Biological Process GeneRIF

Set type: genes linked to the term through PubMed papers that mention both

Genes (11):
Cbl, mnd, boss, PKD, Ilp3, Hnf4, Ilp5, Akh, Ilp6, Ilp2, Ilp8
